Disease: Hereditary, Type VII, Motor and Sensory Neuropathy
Species: Homo sapiens
Database: DisGeNET, curated associations
UMLS: C0019816
Class: Disease or Syndrome

Associated genes (6):
- EGR2 (early growth response 2): score 0.30; CTD; 0 papers
- MPZ (myelin protein zero): score 0.30; CTD; 0 papers
- PMP22 (peripheral myelin protein 22): score 0.30; CTD; 1 papers
- RFC1 (replication factor C subunit 1): score 0.30; CTD; 1 papers
- AMACR (alpha-methylacyl-CoA racemase): score 0.30; CTD; 1 papers
- PRX (periaxin): score 0.30; CTD; 0 papers
